Gene list: GOBP_REGULATION_OF_NUCLEOTIDE_BIOSYNTHETIC_PROCESS
Species: Mus musculus
Database: MSigDB 2026.2.Mm, GO biological process
Description: regulation of nucleotide biosynthetic process
Exact source: GO:0030808

Members (28):
Adcy10, Adora2b, Antkmt, Atp5if1, Atpsckmt, Bcl2l1, Dnajc30, Eno1, Entpd1, Guca1a, Hnf1a, Hpca, Il4, Map2k1, Myc, Ndufc2, Parp1, Pid1, Ppara, Prkn, Rd3, Slc25a12, Sphk2, Stat3, Tafazzin,
Tmsb4x, Trem2, Vcp
